# dyschromatosis symmetrica hereditaria

Organism: Caenorhabditis elegans
Source: Alliance of Genome Resources disease annotations
Evidence codes: IEA electronic annotation

A pigmentation disease characterized by progressively pigmented and depigmented macules, often mixed in a reticulate pattern, concentrated on the dorsal extremities.

Associated genes (1):
- adr-2 (Double-stranded RNA-specific adenosine deaminase adr-2): implicated via orthology, IEA based on ADAR (Hsa)

Identifier: DOID:0060257
Synonyms: DSH; DSH1; Dyschromatosis Symmetrica Hereditaria 1; Familial reticulate acropigmentation of Dohi; RAD; reticulate acropigmentation of Dohi
Parent terms: is a pigmentation disease
